# NUP60

Organism: Saccharomyces cerevisiae
Source: YeastEnrichr library PPI Hubs BioGRID 2018
Set type: interaction partners of the named gene

Genes (52):
AIM4, ARX1, ASF1, CCR4, CDC28, CMP2, CMR1, CNA1, ESC1, GIS2, GSP1, HHT1, HHT2, HOG1, KAP123, KAP95, MAD1, MEX67, MLP1, MLP2, MTR2, NAB2, NPL3, NSP1, NUP1,
NUP116, NUP133, NUP157, NUP188, NUP192, NUP2, NUP84, PAB1, POM152, PSE1, PUF2, RAD53, RPC82, SAC3, SBP1, SEC10, SRP1, SSA1, SSB1, SSB2, SSC1, SSE1, UBP8, ULP1, URA2,
URN1, YRA1
